Organism: Mus musculus
Source: Mouse Genome Informatics, Mammalian Phenotype annotations of single-gene genotypes

Genes whose perturbation gives this phenotype (27):
- Abca3 (ATP-binding cassette, sub-family A member 3): Abca3<tm1Frm>/Abca3<tm1Frm> PMID:17142808
- Agrn (agrin): Agrn<tm3Jrs>/Agrn<tm3Jrs> PMID:10402191
- Anp32b (acidic nuclear phosphoprotein 32 family member B): Anp32b<tm1Mak>/Anp32b<tm1Mak> PMID:21636789
- Borcs5 (BLOC-1 related complex subunit 5): Borcs5<em1Jusb>/Borcs5<em1Jusb> PMID:32553155
- Cdk10 (cyclin dependent kinase 10): Cdk10<tm1.2Kald>/Cdk10<tm1.2Kald> PMID:28886341
- Clec1b (C-type lectin domain family 1, member b): Clec1b<tm1.2Arte>/Clec1b<tm1.2Arte> PMID:22186994
- Dph1 (diphthamide biosynthesis 1): Dph1<tm1Bhr>/Dph1<tm1Bhr> PMID:14744934; Dph1<tm2Bhr>/Dph1<tm2Bhr> PMID:14744934
- Ezh2 (enhancer of zeste 2 polycomb repressive complex 2 subunit): Ezh2<em1Jbn>/Ezh2<em1Jbn> PMID:29244146
- Fstl1 (follistatin-like 1): Fstl1<tm1.1Ning>/Fstl1<tm1.1Ning> PMID:21482757; Fstl1<tm1.2Mvdh>/Fstl1<tm1.2Mvdh> PMID:21826198; Fstl1<tm2.1(cre/ERT2)Mvdh>/Fstl1<tm2.1(cre/ERT2)Mvdh> PMID:21826198
- Gskip (GSK3B interacting protein): Gskip<tm1.2Ekn>/Gskip<tm1.2Ekn> PMID:26582204
- Hat1 (histone aminotransferase 1): Hat1<tm1.1Mrpa>/Hat1<tm1.1Mrpa> PMID:23754951
- Hhip (Hedgehog-interacting protein): Hhip<tm1Amc>/Hhip<tm1Amc> PMID:12569124
- Igf1 (insulin-like growth factor 1): Igf1<tm2.1Nros>/Igf1<tm2.1Nros> PMID:20382057
- Lhx4 (LIM homeobox protein 4): Lhx4<tm1Ssp>/Lhx4<tm1Ssp> PMID:7913017
- Madd (MAP-kinase activating death domain): Madd<tm1Ytk>/Madd<tm1Ytk> PMID:11359932
- Mnx1 (motor neuron and pancreas homeobox 1): Mnx1<tm1Tmj>/Mnx1<tm1Tmj> PMID:10482234; Mnx1<tm2Tmj>/Mnx1<tm2Tmj> PMID:10482234; Mnx1<tm3Tmj>/Mnx1<tm3Tmj> PMID:10482234
- Mrap (melanocortin 2 receptor accessory protein): Mrap<tm1.2Geno>/Mrap<tm1.2Geno> PMID:29879378
- Mymx (myomixer, myoblast fusion factor): Mymx<em1Shcs>/Mymx<em1Shcs> PMID:28569755
- Nabp2 (nucleic acid binding protein 2): Nabp2<tm1.2Kkha>/Nabp2<tm1.2Kkha> PMID:23408915
- Nedd4l (neural precursor cell expressed, developmentally down-regulated gene 4-like): Nedd4l<tm1Shkr>/Nedd4l<tm1Shkr> PMID:21505443
- Rc3h1 (RING CCCH (C3H) domains 1): Rc3h1<tm1.2Mass>/Rc3h1<tm1.2Mass> PMID:21844204
- Slc32a1 (solute carrier family 32 (GABA vesicular transporter), member 1): Slc32a1<tm1Yyan>/Slc32a1<tm1Yyan> PMID:17418495
- Snx5 (sorting nexin 5): Snx5<Gt(XA155)Byg>/Snx5<Gt(XA155)Byg> PMID:23526992
- Srsf5 (serine and arginine-rich splicing factor 5): Srsf5<em1Nju>/Srsf5<em1Nju> PMID:34622152
- Stac3 (SH3 and cysteine rich domain 3): Stac3<tm1a(KOMP)Wtsi>/Stac3<tm1a(KOMP)Wtsi> PMID:23818578
- Syk (spleen tyrosine kinase): Syk<tm1Tyb>/Syk<tm1Tyb> PMID:22186994
- Wt1 (WT1 transcription factor): Wt1<tm1Jae>/Wt1<tm1Jae> PMID:10469569

Phenotype: primary atelectasis
nonexpansion of the lungs after birth, seen in stillborn organisms and in live born animals that do not establish respiration
Identifier: MP:0010819
Parent terms: is a atelectasis
